Structure: anal pad
Species: Drosophila melanogaster
Database: Alliance of Genome Resources curated wild-type expression
Description: Plate or plates that surrounds the anus.
Identifier: FBbt:00005785
Parent terms: is a multicellular structure; part of hindgut
Child terms with annotated genes: embryonic/larval anal pad (8); embryonic anal pad (333); adult anal pad (2)
Further genes annotated only to more specific terms: 328

Genes expressed here (25):
- tws (twins): (embryonic stage 17, RNA in situ) PMID:8382567
- l(2)00297 (lethal (2) 00297): (embryonic stage, in situ reporter)
- hh (hedgehog): (embryonic stage 12, RNA in situ) PMID:1394430; (embryonic stage 13, RNA in situ) PMID:1394430
- Ser (Serrate): (embryonic stage, transcript expression) PMID:1840519; (embryonic stage, protein expression) PMID:1840519
- bab1 (bric a brac 1): (embryonic stage, in situ reporter) PMID:2558050
- gsb (gooseberry): (embryonic stage 14, immunohistochemistry) PMID:8375335; (embryonic stage 17, RNA in situ) PMID:3123319
- gsb-n (gooseberry-neuro): (embryonic stage 17, immunohistochemistry) PMID:8375335; (embryonic stage 16, immunohistochemistry) PMID:8375335; 2 more
- byn (brachyenteron): (embryonic stage, immunohistochemistry) PMID:7958884; (embryonic stage 14, in situ reporter) PMID:33213520; 1 more
- kay (kayak): (embryonic stage 15, northern) PMID:2116361
- cad (caudal): (embryonic stage 13, immunohistochemistry) PMID:2433048; (embryonic stage 13, RNA in situ) PMID:9609826
- Msr-110 (Msr-110): (embryonic stage 11, northern) PMID:8562421
- mod (modulo): (embryonic stage, protein expression) PMID:1425581
- Kal1 (Kallmann syndrome 1): (embryonic stage 12, RNA in situ) PMID:15533820; (embryonic stage 13, RNA in situ) PMID:15533820; 1 more
- Pka-C1 (Protein kinase, cAMP-dependent, catalytic subunit 1): (embryonic stage, in situ reporter)
- slgA (sluggish A): (embryonic stage, transcript expression) PMID:8096642
- amd (alpha methyl dopa-resistant): (embryonic stage 16, RNA in situ) PMID:7729591; (embryonic stage 17, RNA in situ) PMID:7729591; 3 more
- vri (vrille): (embryonic stage 13, RNA in situ) PMID:9258679; (embryonic stage 16, RNA in situ) PMID:9258679; 6 more
- Cyt-b5 (Cytochrome b5): (embryonic stage, in situ reporter) PMID:8725239
- ken (ken and barbie): (embryonic stage 15, northern) PMID:14518006; (embryonic stage 16, RNA in situ) PMID:10349629
- lbl (ladybird late): (dorsal closure stage, RNA in situ) PMID:9006070; (embryonic stage 15, RNA in situ) PMID:9006070; 14 more
- Ubx (Ultrabithorax): (embryonic stage 16, in situ reporter) PMID:1680046; (embryonic stage 12, in situ reporter) PMID:1680046; 5 more
- 18w (18 wheeler): (embryonic stage, in situ reporter); (embryonic stage 15, transcript expression) PMID:7600965; 4 more
- Fur1 (Furin 1): (embryonic stage, RNA in situ) PMID:8491178; (embryonic stage, RNA in situ) PMID:1545235
- otp (orthopedia): (embryonic stage, in situ reporter) PMID:8104774; (embryonic stage 14, RNA in situ) PMID:33213520; 1 more
- Src42A (Src oncogene at 42A): (embryonic stage 14, northern) PMID:8682295; (embryonic stage 16, northern) PMID:8682295; 2 more
